# histone H3K9 monomethyltransferase activity

Organism: Arabidopsis thaliana
Source: Gene Ontology annotations
Aspect: molecular function
Evidence codes: IEA electronic annotation; ISS sequence or structural similarity

Catalysis of the reaction: L-lysyl9-[histone H3] + S-adenosyl-L-methionine = H+ + N6-methyl-L-lysyl9-[histone H3] + S-adenosyl-L-homocysteine. This reaction is the addition of a methyl group to the unmethylated lysine residue at position 9 of histone H3, producing histone H3K9me.

Genes annotated directly (6):
- SUVH7 (histone-lysine N-methyltransferase, H3 lysine-9 specific SUVH3-like protein): enables, IEA; ISS
- SUVH5 (SU(VAR)3-9 homolog 5): enables, IEA; ISS
- SUVH4 (histone-lysine N-methyltransferase, H3 lysine-9 specific SUVH4-like protein): enables, IEA
- SDG21 (SET domain group 21): enables, IEA; ISS
- SUVH3 (histone-lysine N-methyltransferase, H3 lysine-9 specific SUVH3-like protein): enables, ISS
- SUVH6 (SU(VAR)3-9 homolog 6): enables, IEA

Identifier: GO:0140948
Synonyms: histone H3K9 monomethylase activity; histone lysine N-monomethyltransferase activity (H3-K9 specific)
Parent terms: is a histone H3K9 methyltransferase activity
